microRNA: hsa-miR-1287-5p
Species: Homo sapiens
Database: ENCORI (starBase), predicted sites supported by Argonaute CLIP-seq

Targets (1545):
AAK1 ABAT ABCA2 ABCC5 ABCF2 ABHD4 ABI2 ABL1 ABL2 AC010132.3 AC011511.4 AC012184.2 AC013489.1 AC022384.1 AC026464.3 AC068533.4 AC068946.2 AC092143.1 AC093884.1 AC107871.1 AC120057.2 AC131160.1 AC244197.3 ACBD3 ACO2
ACTB ACVR1B ACVR2B ADAM11 ADAMTS1 ADAMTS4 ADAR ADCY1 ADCY6 ADCY9 ADGRA2 ADGRG1 ADIPOR2 ADM2 ADNP ADO ADPRHL1 ADRA2C AFAP1 AFF4 AGO1 AGO2 AGPAT5 AHCY AHCYL2
AHNAK AHR AHSA1 AK3 AK4 AKAP1 AKT1S1 AKT2 AKT3 AL031708.1 AL365205.1 AL391628.1 AL445685.3 ALDH1A2 ALDH4A1 ALDH5A1 ALDH6A1 ALDOC ALPL ALPP AMER1 AMMECR1 ANK2 ANKFY1 ANKRD10
ANKRD52 ANPEP ANXA2 ANXA6 AP001931.2 AP1AR AP1S3 AP2B1 AP3M1 APC APLN APLP2 APOL6 APRT ARB2A AREL1 ARF3 ARF6 ARFGAP1 ARHGAP1 ARHGDIA ARID1A ARID3B ARID5B ARL1
ARL2BP ARL5B ARMC5 ARPC1A ARRB2 ASAH1 ASF1B ASPH ASXL2 ATAD1 ATG9A ATP11A ATP13A2 ATP13A3 ATP1A2 ATP2B4 ATP5PB ATP6V1E1 ATP7B ATP9A ATRX ATXN1L ATXN2L ATXN7L3 ATXN7L3B
AUTS2 B4GALT1 BAG4 BAK1 BAP1 BAZ2A BBC3 BBS10 BCAM BCAT1 BCL11A BCL2L1 BCL2L2-PABPN1 BCL7B BCL9L BCORL1 BEND3 BEND7 BGN BHLHE40 BICRA BIRC5 BLOC1S6 BMPR2 BOD1L1
BPTF BRD10 BRD4 BRPF1 BSCL2 BSN BST1 BTBD2 BTBD7 C11orf68 C11orf87 C1orf116 C1orf21 C1QTNF6 C2orf68 C2orf69 C4orf46 C5orf24 C6orf120 C9orf78 CACNA2D1 CACNA2D3 CALM1 CALM3 CALML4
CALU CAMKK2 CAMTA2 CANX CAPRIN1 CAPRIN2 CARD10 CASC3 CASP2 CASP3 CASZ1 CAVIN1 CBL CBX8 CCDC137 CCDC142 CCDC186 CCDC88C CCDC9B CCL22 CCN2 CCN4 CCND3 CCNF CCSAP
CCT3 CD276 CD2AP CD46 CD59 CD74 CDC25A CDC37 CDC42BPA CDC42EP3 CDCA4 CDCA8 CDCP1 CDH5 CDHR1 CDK5 CDK6 CDKN1A CDKN2B CDON CDS2 CEBPG CELF1 CELSR1 CELSR3
CEP170B CEP350 CFL2 CHD6 CHDH CHERP CHMP3 CHN1 CHP1 CHTF8 CHURC1 CLASP1 CLCN5 CLDND1 CLEC2D CLINT1 CLIP2 CLIP4 CLN6 CLN8 CLOCK CLSPN CLTB CMTM4 CNIH1
CNKSR3 CNOT12 COA1 COG2 COG4 COG8 COL12A1 COL1A1 COL6A2 COLGALT1 COPS7B COQ10B COQ8A COQ9 CORO1C COX18 CPD CPNE2 CPSF6 CPSF7 CRAMP1 CRCP CREB1 CREB3L2 CREBZF
CREM CRKL CRLF3 CRTC3 CRYBG1 CSF1 CTCF CTDSP2 CTDSPL2 CTNND1 CUX1 CXADR CYB561 CYB561A3 CYB5B CYB5R3 CYBRD1 CYFIP2 CYP20A1 CYTH1 DAB2 DAD1 DAG1 DCAF12 DCAF16
DCK DCTN4 DCTN5 DDAH1 DDB1 DDI2 DDIT4 DDX17 DDX19A DDX42 DDX46 DENND5B DEPP1 DERPC DESI1 DESI2 DET1 DFFA DGKZ DHCR7 DHX33 DHX8 DICER1 DIPK1B DKK3
DLAT DLD DLG3 DMWD DNAAF9 DNAJB1 DNAJB6 DNAJC11 DNAJC13 DNASE1L1 DNHD1 DNM2 DNMBP DNTTIP2 DOCK1 DOCK5 DOLPP1 DPH1 DPP8 DPY19L1 DPYSL2 DSN1 DST DSTYK DTNA
DVL1 DVL3 DYM E2F3 E2F4 EAF1 ECE1 EDC3 EDEM1 EDEM3 EDF1 EEF2 EEIG1 EEIG2 EFHD1 EFHD2 EFNA5 EFNB2 EGFR EGLN2 EHD4 EHF EHMT1 EIF1AD EIF2A
EIF4EBP2 ELAC2 ELAVL1 ELK1 ELL2 ELMO2 ELOA ELOF1 EMC10 EMCN EML4 EMP1 ENAH ENO2 ENOSF1 ENPP1 ENTPD2 EPB41 EPB41L1 EPG5 EPHB6 ERBB3 ERC1 ERCC3 ERG28
ERI1 ESR1 ESYT1 ETF1 ETV3 EVC EVI5 EXOC5 EXOSC2 FAAP100 FADD FADS1 FADS2 FAM107A FAM222B FAM43A FAM78A FAM8A1 FBN2 FBXL16 FBXL19 FBXL5 FBXO11 FBXO17 FBXO31
FBXW8 FCF1 FCHSD2 FEM1A FEM1C FGD6 FGF2 FGF5 FGFR3 FHL2 FIGNL2 FITM2 FKBP5 FKBP9 FLII FLNA FLNB FLNC FMC1-LUC7L2 FMNL3 FN1 FOSL1 FOSL2 FOXO3 FOXP4
FOXRED2 FRAT1 FRMD4A FRS2 FSCN1 FSTL1 FSTL3 FTL FUBP1 FUT9 FZD3 G3BP1 GABARAP GABRB2 GALK1 GALNT16 GALNT2 GALNT4 GARRE1 GART GAS2L1 GATA2 GATAD2A GBF1 GCC2
GCNT2 GDI1 GFOD1 GFRA1 GGA3 GID8 GIGYF1 GINS1 GIPC1 GIT2 GJC1 GLCCI1 GLCE GLI2 GLMP GLRX5 GLTP GLUD1 GLYR1 GM2A GNA12 GNA13 GNAI2 GNAO1 GNB1
GNG12 GNL3L GNPDA1 GNS GOLGA7 GOLM1 GON4L GOT2 GPATCH2L GPATCH8 GPR107 GPR137C GPR155 GPR161 GPX4 GRAMD2B GRB2 GRHL2 GRK3 GRPEL2 GRSF1 GTF2E1 GTPBP1 GTPBP10 GUCD1
H2AX H2AZ2 H6PD HADH HAPLN2 HCFC1 HDLBP HEBP1 HECTD4 HELLS HELZ2 HES7 HGSNAT HIC2 HID1 HIF1AN HIP1R HIPK1 HIPK2 HIPK3 HIVEP1 HIVEP3 HK1 HM13 HMG20B
HMGA2 HMMR HNRNPA3 HNRNPC HNRNPH1 HNRNPUL1 HNRNPUL2-BSCL2 HOXA1 HOXA11 HOXA7 HOXB3 HOXB9 HOXC13 HOXD10 HPCAL4 HRK HS2ST1 HSD17B10 HSF2 HSPA4 HSPB6 HSPB8 HSPG2 HTD2 HYOU1
IBA57 ID1 IDH3G IDS IER2 IGF1R IGF2BP1 IGFBP4 IGFBP5 IL1R1 IMPDH1 INF2 INTS3 IPO5 IPO9 IQCE IQSEC2 IREB2 IRF4 IRGQ ISCU ISG20L2 ITGA3 ITGA5 ITGB5
ITPR2 ITSN1 IVD JAK1 JAM3 JDP2 JOSD1 JPT2 JRK JUP KAT2A KAT6A KAT6B KAZN KBTBD6 KCNJ11 KCNK5 KCNN4 KCTD10 KCTD12 KCTD5 KCTD7 KDM3A KDM3B KDM5A
KDM6B KHDC4 KIAA0040 KIAA1191 KIDINS220 KIF11 KIF1A KIF1B KIF1C KIF23 KIF26A KIF3A KIRREL1 KLB KLC2 KLF6 KLF7 KLF9 KLHL8 KMT2A KMT2B KMT2C KMT2D KMT2E KRT8
KSR2 KXD1 L2HGDH LAMC1 LAMP2 LAMTOR3 LAPTM4B LARP1 LARS1 LASP1 LBR LCOR LDLR LDLRAD2 LDLRAD4 LFNG LGR4 LHFPL2 LHX6 LIMD2 LMBR1 LMNB2 LONP2 LPAR3 LPGAT1
LPIN1 LRIF1 LRP1 LRP10 LRP6 LRP8 LRPAP1 LRRC14 LRRC20 LRRC58 LRRC61 LSM12 LSM7 LUC7L2 LY6E LYPLA1 LYRM7 LYSMD1 LZTS3 MACF1 MAF1 MAGT1 MAK16 MAP1LC3B MAP2K3
MAP2K7 MAP3K20 MAP3K21 MAP3K9 MAP4K4 MAP6D1 MAPK1 MAPK8IP2 MAPKAPK2 MAPKAPK3 MAPKBP1 MAPRE3 MARCHF8 MARCKSL1 MARVELD1 MAT2A MAU2 MAVS MAX MAZ MBD1 MBD3 MBIP MBNL1 MBTD1
MCC MCFD2 MCM5 MCOLN2 MCRS1 MDM2 MED1 MED13L MED29 MED6 MEF2D METAP1 METAP2 METRNL METTL13 METTL14 METTL2B MEX3A MEX3B MEX3D MFN2 MFSD12 MGAT4A MGLL MGRN1
MIB1 MIDEAS MIEF2 MIGA1 MINDY2 MINK1 MKI67 MKLN1 MKNK2 MKRN2 MLEC MLLT1 MMP14 MMP15 MOB1B MOCS1 MPDU1 MPI MPRIP MPZL1 MPZL2 MREG MRFAP1 MRI1 MRNIP
MRPL19 MRPL20 MRPL30 MRPS10 MRPS11 MRPS16 MRPS2 MRPS25 MRPS26 MRTO4 MSL2 MTCH1 MTDH MTF1 MTHFD2 MTMR4 MTURN MTX3 MXRA7 MYADM MYCN MYDGF MYH9 MYO18A MYO1C
MYO5C MYOF MYORG N4BP1 NAA25 NAA60 NAB2 NACC1 NADK NAP1L4 NAP1L5 NARF NAV1 NAV2 NBN NCAPD2 NCDN NCEH1 NCOR2 NCR3LG1 NCSTN NDUFA10 NDUFA11 NECTIN1 NECTIN2
NEIL3 NETO2 NEURL1B NFAT5 NFATC2 NFATC2IP NFIB NFIC NFIX NIPAL1 NIPAL3 NKIRAS2 NKX3-1 NLGN2 NME3 NOL9 NOM1 NOTCH2 NPEPPS NPTXR NR2C2 NR4A1 NRARP NRAS NSD1
NT5C2 NT5DC3 NT5E NTN4 NTRK2 NUB1 NUCB1 NUP153 NUP188 NYNRIN OCIAD1 OGFOD1 ONECUT2 OPN3 ORAI1 ORAI2 ORC2 ORC5 OSBP2 OTUD1 OTUD3 OTUD4 OVCA2 P2RX5 P3H2
PABPN1 PACS1 PADI2 PAFAH1B1 PAG1 PAGR1 PAIP2 PAK1 PAK4 PALD1 PALLD PALM2AKAP2 PANK3 PAPSS1 PAQR4 PARD6G PAXIP1 PBX1 PCBP2 PCDH1 PCDHGA1 PCDHGA10 PCDHGA11 PCDHGA12 PCDHGA2
PCDHGA3 PCDHGA4 PCDHGA5 PCDHGA6 PCDHGA7 PCDHGA8 PCDHGA9 PCDHGB1 PCDHGB2 PCDHGB3 PCDHGB4 PCDHGB5 PCDHGB6 PCDHGB7 PCDHGC3 PCDHGC4 PCDHGC5 PCGF2 PCTP PCYT2 PDCD7 PDE4DIP PDF PDGFB PDIA6
PDK2 PDLIM1 PDLIM5 PDLIM7 PDPN PDXDC1 PDXK PEAK1 PEG10 PES1 PEX19 PEX5 PFKL PGAP6 PGP PHB2 PHC1 PHC3 PHF20 PHF5A PHKG2 PIGM PIK3C2A PIK3C2B PIK3CB
PIK3R1 PIK3R3 PIM1 PINX1 PIP4K2A PIP5K1C PITPNM2 PKDCC PKN3 PKNOX2 PKP4 PLA2G12A PLAGL2 PLBD2 PLCD3 PLEC PLEKHA2 PLEKHB2 PLN PLOD1 PLP2 PLPP2 PLPPR4 PLS3 PLXNA1
PLXNA2 PMF1 PMM2 PMP22 PNMA2 PNPLA3 PNPO PNRC1 POC1B-GALNT4 PODXL POFUT1 POLE POLK POLR1A POLR1B POLR2C POPDC1 POU2F1 POU2F2 PPARA PPARD PPFIA1 PPHLN1 PPIL2 PPM1A
PPM1F PPM1L PPP1CB PPP1R12A PPP3R1 PPP4R1 PPP4R3A PPP6R2 PRDM1 PREX1 PRKAA1 PRKAA2 PRKACA PRKACB PRKAR1A PRKCE PRKD3 PRNP PROSER3 PRP4K PRR14L PRRX1 PSD3 PSMA2 PSMD11
PSMD7 PSME3 PTBP1 PTBP3 PTCD1 PTCH1 PTGES2 PTK2 PTMS PTPN11 PTPN13 PTPN18 PTPRE PTTG1IP PURA PUS7L PVR PXDN PXN PXYLP1 PYCR3 QDPR QKI QSOX1 R3HDM4
RAB1B RAB22A RAB31 RAB3B RAB4B-EGLN2 RAB7A RABL3 RAD18 RAD23B RAD9A RALGAPB RAP1GAP2 RAP1GDS1 RAP2B RAPGEF5 RAPH1 RASD1 RASL10B RASSF5 RASSF7 RASSF8 RAVER1 RBL1 RBM22 RBM26
RBM33 RBM8A RBMS1 RCAN2 RCC2 RCL1 RDH11 RELA RELL1 RELT REPS2 RERE RETSAT RFC1 RFLNB RFWD3 RFX1 RFX3 RFX7 RGS16 RHBDF1 RHOA RHOB RHOF RHOG
RILPL2 RIMOC1 RLIM RMND5A RNASEK RNF125 RNF141 RNF169 RNF20 RNF220 RNF26 RNF41 RNF43 RNF44 ROR2 RPA2 RPIA RPL14 RPL22 RPL7L1 RPLP0 RPP14 RPRD1A RPRD1B RPS23
RPS6KC1 RPUSD4 RREB1 RRP7A RSAD1 RSBN1 RSU1 RTL6 RTL8C RTN4 RUNDC1 RUNX3 RUSF1 S100A14 S100A16 SACK1H SAE1 SAMD4B SAMD8 SAR1B SARM1 SBF1 SBK1 SC5D SCAF11
SCAMP4 SCD SDC1 SDC4 SDE2 SEC13 SEC22C SEC62 SECISBP2L SEL1L SELENBP1 SEMA6A SEMA6C SEMA7A SENP1 SENP5 SENP6 SEPTIN2 SEPTIN3 SERBP1 SERINC1 SERPINB9 SERPINE1 SESN1 SESN3
SETD5 SETD7 SEZ6 SGIP1 SGPL1 SGTB SH3BP2 SH3BP5L SH3GLB2 SH3PXD2A SH3PXD2B SHANK3 SHCBP1 SHE SHISA5 SHROOM4 SIK2 SIK3 SIRAL2 SIRPA SIRT3 SKI SKP1 SLC10A3 SLC12A5
SLC16A3 SLC22A23 SLC22A9 SLC23A2 SLC25A11 SLC25A24 SLC25A29 SLC25A37 SLC25A39 SLC25A45 SLC26A2 SLC29A2 SLC29A4 SLC2A1 SLC2A8 SLC35A4 SLC35E2B SLC36A1 SLC37A3 SLC38A1 SLC38A2 SLC39A10 SLC39A14 SLC39A9 SLC41A1
SLC46A1 SLC50A1 SLC67A2 SLC6A8 SLC7A1 SLC7A11 SLC7A5 SLC8A1 SMAD3 SMAD5 SMARCD2 SMCR8 SMOX SMPD4 SMYD2 SMYD5 SNAI1 SNAP29 SNCB SNTB2 SNX12 SNX13 SNX19 SNX22 SNX29
SOBP SORBS2 SORT1 SOS1 SOWAHC SOX7 SP2 SPDL1 SPECC1L SPIN1 SPOCK2 SPON1 SPP1 SPPL3 SPRED2 SPTBN1 SPTBN2 SREK1IP1 SRF SRGAP1 SRRM4 SRSF10 SRSF8 SS18L1 SSH1
SSH2 SSR2 SSR3 ST3GAL1 STAT3 STAT6 STC1 STING1 STIP1 STK10 STK24 STK35 STK40 STX3 STX4 SUFU SULF2 SUN2 SV2B SVIL SYAP1 SYNJ1 SYP SYS1 SYT1
SYT5 SZRD1 TAB1 TACC1 TADA2B TAF1 TAF1C TAF5L TAFAZZIN TAOK2 TATDN2 TAX1BP1 TBC1D2B TBL1X TBX2 TBX3 TCAF1 TCEANC2 TCF12 TCOF1 TCP11L2 TEAD1 TECRL TENT5A TFAM
TFDP2 TFPI TGFB1I1 TGFBI TGIF2 TGM2 TGOLN2 THAP5 THEM6 THY1 TICRR TIGD5 TIMM10B TIMM13 TIMP2 TINAGL1 TIPARP TLN1 TM2D3 TMBIM1 TMBIM6 TMED9 TMEM106B TMEM107 TMEM109
TMEM127 TMEM168 TMEM18 TMEM184B TMEM230 TMEM245 TMEM248 TMEM259 TMEM41B TMEM51 TMEM63B TMTC1 TMX4 TNFAIP1 TNFAIP3 TNFRSF10A TNFRSF10B TNFRSF10D TNIP2 TNPO3 TNRC6A TNRC6B TNRC6C TNS3 TOB2
TOGARAM1 TOMM22 TOMM6 TOMM70 TOR3A TP53 TP53I11 TPM3 TPM4 TPRG1L TRABD TRAM2 TRAPPC10 TRAPPC6B TRAPPC8 TRIM11 TRIM16 TRIM24 TRIM25 TRIM4 TRIM41 TRIM62 TRIO TRIOBP TRMT61A
TSC22D2 TSKU TSPAN14 TSPYL4 TSTD2 TTBK1 TTC3 TTC5 TTC7A TTL TTLL12 TTYH3 TUBB3 TUBG1 TUSC2 TXLNA TXNDC12 TXNL4B TYK2 TYSND1 UBA1 UBA6 UBE2D3 UBE2G2 UBE2L3
UBE2Z UBN2 UBP1 UBTD2 UGGT1 UHMK1 UNK UNKL UPF1 UPF2 URM1 USP14 USP22 USP9X UTP25 VAC14 VAMP2 VAMP3 VANGL1 VANGL2 VAPB VASH1 VAT1L VCPKMT VDAC1
VGF VHL VIM VLDLR VOPP1 VPS37C VPS39 VPS53 WDR26 WDTC1 WEE1 WNK2 WWOX XBP1 XIAP XPC XPNPEP3 XPO1 XPO6 XPO7 XPR1 XRCC3 XRN1 XYLB YBX1
YIPF4 YIPF5 YLPM1 YME1L1 YOD1 YPEL2 YTHDF1 YTHDF3 YWHAB YWHAG YY1 YY1AP1 ZBED4 ZBTB34 ZBTB39 ZBTB4 ZBTB40 ZBTB5 ZBTB6 ZC3H4 ZC3HAV1 ZCCHC14 ZCCHC24 ZDHHC14 ZDHHC9
ZER1 ZFAND5 ZFHX3 ZFP36L1 ZFP91 ZFPL1 ZFX ZFYVE16 ZFYVE26 ZKSCAN1 ZKSCAN8 ZMAT3 ZMIZ2 ZMYM4 ZNF106 ZNF17 ZNF213 ZNF275 ZNF281 ZNF331 ZNF443 ZNF468 ZNF473 ZNF500 ZNF512B
ZNF561 ZNF562 ZNF585A ZNF605 ZNF652 ZNF697 ZNF704 ZNF713 ZNF714 ZNF721 ZNF770 ZNF791 ZNF792 ZNF799 ZNF800 ZNRD2 ZRANB1 ZSWIM8 ZXDB ZYG11B
